DMRT1 (Homo sapiens): relations recorded in MSigDB transcription factor motif sets

DMRT1 has its expression controlled by HSF1; HSF2; TFDP1.